HCC1482
Homo sapiens, Harmonizome dataset Klijn et al., Nat. Biotechnol., 2015 Cell Line Gene Expression Profiles

cell line derived from uterus (Klijn et al., Nat. Biotechnol., 2015)

Set type: cell line
Association: gene-cell line associations by differential expression of gene across cell lines
Measurement: gene expression by RNA-seq

High expression (1056):
LOC100289097 KDM7A KREMEN1 GPR155 ZNF503 VMA21 ATG7 VGLL4 ULBP3 TMEM44 PTPRE MSX1 TMEM128 TSPAN5 LSG1 SGPL1 LCLAT1 UNC119B SLC7A1 KDM6B FRG1BP N4BP2 DTWD2 DAPK2 LOC100134091
MINAR1 SMYD2 TGFB2 SATB2 PPP1R3B L3MBTL3 TNFRSF10B LOC344967 RAB6A REST TCF4 ZNRF3 NAA30 MYH7B LRIG1 SOX13 FAHD2B VPS37D HDAC4 ZNF385C NKD1 NRCAM AK8 RERE SOX4
TNKS VLDLR GOLIM4 BRD4 PTK7 CDKL5 KLF4 LGALSL ROBO1 ATAD2B FAM43A MGAT5 IL23A MTHFD2 FRY BBC3 RBM15B CBX4 OPLAH RELL1 PDE5A IL17RD FAM135A PKD1P1 GPT2
CILK1 TVP23C-CDRT4 SLC44A1 CDRT4 UNC5CL IQCH DENND2B LOC645513 SERPINI1 PREB PIGA MST1 DISC1 SNX25 MAP2K1 CLASP2 AIFM2 HSDL1 SNTB1 BLTP3A ELMOD2 SH3BP4 SLC51A MLEC RASL11B
HSPA4L MED13 KDM5C MST1P2 PSTPIP2 LOC389765 UCK2 NIN SLC38A2 SETD5 LOC113230 GUSBP4 TSNAX-DISC1 ZNF621 NPIPA3 ODC1 ATF2 SH3BGR XPC KDM4A CASZ1 UBXN4 MAML2 SLC3A2 GPCPD1
COLEC11 TRAPPC12 ADM2 NKIRAS2 NEBL HYOU1 MARS1 TRIB3 SUPT20H AKAP7 ATF5 SLC30A3 MIAT PTPN9 NPIPA2 PKD1L3 FAM219B RUNX1 SBSPON SNHG32 UNC5B EPHA4 ZKSCAN8 ZNF674 STX18
ZNF322 SLC7A11 SMAD1 TUBE1 EXOC5 XXYLT1 TNRC6B ACBD7 TBX1 PIDD1 IL4I1 CDC42EP4 ABHD16A QNG1 SLC67A2 JMY ATXN2L SHMT2 TNFRSF19 TUBB2A NOTUM SENP6 LRRC41 GOLGA2P7 MAN2A1
PARP3 DDX17 HAS3 TNKS2 LARP1B LOC100288778 USP28 LDLRAD4 SORL1 ZKSCAN3 ATF4 RP9P VHL TCF7L2 ZNF770 ZNF248 XPOT CDR2 LOC642423 NAIP INHBE FBXO16 ZSCAN29 FZD1 ANKAR
LOC440300 ASPSCR1 ADSS1 PHF2 EIPR1 LRP6 SOCS1 TNFAIP2 MIER3 PCBP1-AS1 TGFBR3L NSD1 FZD3 POTEKP SEMA4C SNHG1 C9orf72 AFAP1L2 JARID2 KLHL25 PCCA SOCS7 BRD2 SUPT4H1 CASP7
ZBTB8A PRR5-ARHGAP8 GTPBP2 TCF12 SPECC1L FAM168B NBR2 DPYSL3 NAV2 NPIPA5 BTG1 EPN2 CLDN12 PERP CSRNP2 SELENOK TMEM39A EIF1 CDKN1A DHRS4L1 PTPN4 DNAJC3 NSUN3 CTNNB1 SLC7A6
PPP4R2 MIR4751 MB21D2 ALDH8A1 IRAK1BP1 NISCH CEP120 RNF43 RHBDD3 SLTM PRKAB2 UBN1 AMMECR1L WHAMMP3 AP5M1 CFAP97 HSPA13 FAM169A TSPOAP1-AS1 KANSL3 SEC61A1 SLC1A5 SREK1 BAMBI MT-CO2
MAP1LC3B TUBB2B LPAR6 ATP8B1 RNF187 ZIC2 ULBP1 KIF9-AS1 CBR4 APPL1 ZNF610 PROSER1 RFNG IFT38 MLLT6 RANBP9 DDX5 TEAD2 LOC100507217 SNAPC3 GGACT ANKRA2 SNHG28 MMP11 KIF26B
WWC3 ACAD11 LOC100288162 AXIN2 DDX3X ARL4A SESN2 CFAP53 SLC12A6 RBM39 TVP23C BSDC1 PABPN1 NCOR1 CLEC16A ANKRD37 EXOSC8 CHN2 TTC9 CCDC112 NHSL1-AS1 ZFAND1 GOT1 RAET1K H3-3B
ABCA5 BCL2L2-PABPN1 FAM53C CCDC163 PRH1 DESI2 CDC73 VPS13C ALMS1P1 BRD1 FOXN2 RFX7 TJP2 RAP2A LOC100132731 LRP2BP TIA1 TTBK2 SEC23B CEBPG AGO4 SERP1 BRD3 FGFR1 SLC6A9
GUSBP11 EEPD1 SARAF SLC7A5 CGGBP1 DSP WASH2P CEP57 RAD54L2 SEMA6A CDK6 KLHL28 PARD3B APBB3 ZNF638 YIPF4 SCYL2 PDS5A LARS2 TRIM13 MIR3658 NKD2 TMED2 HOXA-AS3 PSPH
RTL6 GALNT10 ARL5B LOC554249 GORASP2 PPP2R3B PSAT1 LOC389906 TTC14 RCC2 NET1 TCP11L2 SERPINF1 CA5B FXR2 UPF1 RAB33B ZNF649 NFIL3 SMARCC1 GRPEL2 DIP2C MANF NEDD9 OSBPL6
GYG1 ZNF236 SLC7A11-AS1 FGD5 POU6F1 ISCU PIK3R1 KDM6A MT-ND5 MEGF11 ELAPOR2 MORN4 NEDD1 MIR3064 LOC399491 ACTR8 AOPEP MAP3K2 SIX5 ZBED3-AS1 LOC730257 ARFGAP3 SLC25A36 FGF7P3 SLC33A1
PKD1 RB1CC1 ZNF48 ARHGEF11 TSPYL2 MIIP FSD1L DISP1 PCNX1 AP2A2 NFKBIL1 SETD2 CYP20A1 ZNF510 RALGAPA1 FBXO31 ATAD1 MIR4700 ZNF354B LOC389831 BLTP3B HNRNPH1 BTAF1 PKN3 MKRN2
ZNF747 PLEKHA8 ARID2 AIG1 NATD1 LAMP3 TRAPPC11 CLYBL IFT74 PCK2 DHRS13 VARS2 RCBTB1 CHRNA3 PRR14 ECI1 RB1 PAQR3 ALG10B MT-CO1 CLGN SNHG12 SRP19 UFSP2 RFX3
MTMR2 B3GALNT2 ARFGEF1 LONP1 ZNF426 GHITM SARS1 PHKA2-AS1 MAN2A2 BMP4 ID3 MIA3 ZNF550 CES3 GADD45A DOP1A ZNF462 LINC00674 TP53 TTC19 ABI1 LOC100131373 CTDSPL2 KITLG LOC100506207
SF3B1 ZNF518A UBQLN2 WARS1 CLK4 GFPT1 PLXNC1 CYFIP1 OSTC NPHP3-ACAD11 LOC100132352 ZBTB40 RWDD2A MTHFD1L IFI27 NIPA1 CYP3A7 IVNS1ABP PBRM1 FAM193A POLN MDFIC LEPROTL1 VPS36 CCDC82
CLK1 GALT TRABD AHSA2P BCL7A ESCO1 TRUB1 SRSF3 CPSF6 MUS81 RREB1 LOC100507412 DLX1 SLCO3A1 ASS1 USP6NL MGARP NDUFAF4 PABPC1L CDC42BPA ZBED3 TET2 BCLAF3 BRD7 MBTPS1
WAC SMARCC2 KLHL24 SMARCAD1 PIK3R3 ZNF629 POLR2A DCP1A HNRNPK RAET1G KDM3B DNAJB9 IBTK WBP1L AARS1 PPIP5K2 MAP4K5 NFE2L1 ADO TSC22D1 ZFTA OIP5-AS1 SMYD3 ZDHHC21 ZMYM2
GNAI1 LOC100507520 MYLIP RNF220 MLST8 PHYKPL HBEGF USP47 GK SLC25A4 CCDC66 COG3 STK38L SP3 LOC100505549 TUG1 SLC9D1 AP1S2 KLHL9 SEC22C PCMTD2 PRMT9 PRRC2B CANX INE2
ZNF3 RETREG1 ZNF391 SESN1 STAG1 SMS ALDH6A1 CTDSP2 KLHDC9 WDR45 ZXDC GTF2H2 MIER1 RMND5A GTF2H2C_2 MAML3 TCEA1 STX5 ADNP2 CCNI MAU2 ZBTB18 TSHZ1 NARS1 FBXL4
IP6K2 OGT FUT1 AP1AR MLLT10 SNORD95 LOC100288069 CRACD SH3PXD2A ACAP2 PARP8 NFATC3 KDM4A-AS1 DHRS4L2 FBXO9 LOC100507460 TGIF1 WDR6 AEN SPIN2B EIF4G2 ZKSCAN1 MAT2B KCNRG ETV5
ZNF589 SDE2 NOXA1 PHF8 NDST2 ABCD4 SGSM3 TUBGCP6 IPO5P1 CIRBP FBXO15 ALDH1L2 ZNF319 OFD1 SLC38A1 UGGT2 VWA8 PRR4 HIPK1 NPEPL1 NLRX1 DDIT3 EIF2B4 LOC400927 EHMT1
DDIT4 PCGF3 COLGALT2 USO1 ANKRD36 FAM76B BLOC1S6 CSTF2T DLX2 MIR4639 LOC728323 ZNF318 MAP3K15 SYCP2 FBXO42 DXO ADH5 DENND5A PYCR1 RTKN2 PLAA RCN2 PDIK1L SMG7-AS1 HIPK3
PMS2CL MIP MIR4271 ZNF785 CCDC13 NODAL AASS ZNF664 CAMTA2 LOC100128288 ZNF500 CSGALNACT1 MXD4 RBM5 GAD1 CD46 DORIP1 REC8 SECISBP2L REV3L LMAN1 DYRK4 AIRIM LAGE3P1 INPP5E
SELENOS FAM174A PJVK ZNF77 PARP6 LOC100287896 TRAF3IP2-AS1 STX18-AS1 RORA SNHG29 CDC42EP1 PRRC1 STAU2 CSNK1E SPRY4 PPM1L ATF7 PPP6R2 GRSF1 DPF2 DR1 WDFY3 FAM204A SOX9 MAPK6
CYP4V2 CHPF CNOT1 LIN7C PLEKHG4 ZNF280D VAMP2 NPIPA1 SETX ALCAM HOOK3 IREB2 MARK3 SPIN2A INTS6 DDAH2 SREBF2 PIKFYVE ZNF205-AS1 LYSMD3 WDR48 PFN2 HERC2P9 HINT3 PXYLP1
MFAP3 SNHG33 AKNA CKAP4 LYG1 LIPT2 CNNM3 KDM7A-DT EPC1 ZCCHC8 FEM1A RCBTB2 CHAC1 GATAD2B SPACA9 KLHDC2 TBL1XR1 PPM1D SESN3 LOC143188 MED17 SYNE3 LOC100133039 PHGDH CCNL2
ASF1A VTI1A TMEM74B HLTF LYPLAL1 ERO1B TANC1 STT3A ARHGAP42 IRF2BP2 ACTR6 KANSL1 CBFA2T2 CRY1 CSNK1A1 CATSPER3 KRABD2 YY2 OTUD6B-AS1 POMK PNISR TMEM94 PPIB GLIDR SEC31B
EMC9 CDK13 BCOR SAXO4 NHLRC3 ARL15 ANTXR2 WDR41 ANKRD23 PLPP5 PURA TTC33 EDEM1 RHOB SENP7 SNHG8 CADPS2 EAF1 ETNK1 RHBDL3 STX16-NPEPL1 ARID1B ZBTB49 NSG1 SLC30A4
MYO1E TBC1D16 SLC35E2B NDE1 MEX3A ULK1 IDE TMEM165 VEGFA JMJD1C CFAP61 ADD3 EIF4EBP2 IRF2 ZNF275 SEPSECS ZFAS1 CAMSAP1 ZSCAN9 NR2C1 BRWD1 CREBBP PPM1M RC3H2 MIB1
RYBP ZNRF2P2 AKR1A1 OSBPL8 PPP1CB PHF6 MSRB2 FAM171A1 APP MIR5047 SRSF11 SNORD19 BNIP2 FBXL17 GOLGB1 ZNF738 DNAJC16 MEX3D CSNK1G1 LOC653712 DMXL1 KMT5A SDR39U1 RUSF1 GPER1
CKB AZI2 SAT2 LOC100507306 BTN2A3P ZNF222 BICRAL ZRANB1 BTN2A2 HLCS RNF215 PHKA2 MYEF2 TP53I3 KLF3-AS1 UBE2J1 IFI27L1 MARCHF7 SLC35E2A ZNF777 GDPD1 FAHD2CP HSPA5 TRPS1 ZNF625-ZNF20
ASB14 CARS1 DPY19L2P3 TTLL3 GNB1 DHX58 ALOX12B PTAR1 ZNF419 HOXA5 ZNF608 NFXL1 ZCCHC14 RNF146 GKAP1 SERPINF2 PLEKHJ1 XRN1 NEMF CCNT1 RASSF4 ZNF740 LOC283922 LYG2 GGT7
GANAB ASPRV1 MYO5C MXI1 EMID1 SLC4A5 PDHA1 KLF3 AFF4 TMLHE RNF130 ARMCX3-AS1 DBN1 ZNF420 REPIN1 CFL1P1 PIR NXF1 KDM5A PLEKHA2 CCDC186 SLC39A14 CDK8 ZFP30 MEF2B
JPX KLC4 ERBIN MT-ATP6 MIR2110 FAN1 SOS2 NUCB2 LRRC37A4P SMARCE1 JADE1 PLEKHA3 ZNF746 LOC729162 TEKT4P2 PIPOX TRAPPC2 C10orf88 ALG9 BCL6 METTL15 RPS27 ADPRHL1 VWA5B2 WASF2
PAM ZBTB21 ATF3 COXFA4L2 PANK3 BIVM ZMYND11 ARMCX3 PPOX PIR-FIGF FNBP4 LRRC27 PREPL TBCK ASCC3 GTF2A1 SLC33A2 UBE2G2 ING4 PARP10 TMTC2 KLF9 UFM1 ZNF513 CES2
TNPO2 ACVR2B PILRB DHRS4-AS1 SCRN2 CIPC PRKD3 EPC2 AP3M2 SUSD6 CPSF4L UQCC6 DYM AFDN GTF3C3 PHF21A ZNF445 MTMR6 CALM1 AP4E1 ZNF821 RNU7-1 IRGQ PALD1 ZNF764
NBPF14 PMAIP1 NINL DIS3L KIF1B ANKRD39

Low expression (537):
PBX3, PMEL, GDPD3, THADA, MAPK3, TMEM240, RBMS1, LDAF1, SNORA69, TMCO1, AMN1, RPL13P5, DSTNP2, RAB29, CATIP, SNORA14B, LITATS1, SEC14L1P1, DDX27, TPM3, NPPA, WNT10B, SPATC1L, EIF3K, NRGN,
RGS10, CROT, CFAP57, ZBTB46, CHD3, VTN, LOC100147773, MLH1, FAH, C17orf58, CIMIP2A, KCP, CCDC136, SEC63, ITGB1BP1, UBE2E2, RRM1, RPS10, BICDL3P, GJA9-MYCBP, MRPS24, EHHADH-AS1, DYNC2LI1, EHBP1L1, ABRACL,
MYCBP, LITAF, SPATA24, SH3TC1, ADCY3, MEIS2, RFX2, CAMK2N2, NRM, ARPC1A, TP53TG1, KCNC4, EPM2AIP1, CTNNBL1, UBE2V1, IMMP2L, RPEL1, ABCB9, ALDOA, PROB1, URGCP-MRPS24, SOD1, KCNK7, PROCA1, RHOBTB3,
APOBR, ALKBH3, IQGAP1, FCRLB, PPIF, PUDP, LLPH, ADCY9, ZFP69, CILP2, ATR, LOC100506499, CEP41, EIF3B, ASPHD1, FHAD1, POLR1G, EHBP1, ARHGAP10, SPEF1, CCND3, GNAQ, DRC1, STAMBPL1, RAB41,
FCER1G, PTRHD1, UBE4B, CABLES1, ELF4, HSPA1L, PROCR, SCARNA22, LOC100129104, GARNL3, SLC25A24, PRKCH, DRC12, RASD2, CBR3, AURKA, SPA17, TUBB4B, NUDT1, TBKBP1, FZD7, HPRT1, LAMTOR1, FAAHP1, SWAP70,
SUMO3, PFKP, POMGNT2, LOC401068, PDZD11, MTCH1, NEXN-AS1, BHLHE41, RNF135, SH2D5, SMKR1, FCMR, SFMBT1, POP4, NAA15, BSX, LOC100132215, MBNL3, DPYD, ZDHHC12, FKBP5, PFKM, STK39, UFC1, LOC100506257,
RTN2, SH3BGRL3, ACVR1, PLEKHH2, AIP, GPR19, MPV17, SEC14L1, EEIG2, BTD, TRIM6, RPA3, MAPK11, ABHD16B, LINC01023, SUSD1, TBC1D4, GHRL, EFHD2, SIAE, BRSK2, ACSBG1, TOGARAM1, TSLIG3A, PAK1,
GLRX, MSH3, SAMD12, PABIR2, SLC39A8, RAB37, MTMR14, SPAG4, MICOS10-NBL1, LOC100506354, PLCE1, TRAPPC2L, BAIAP3, CTSW, SPMIP4, COPS7A, SLC25A18, GLIS2, BAG3, MCIDAS, NRXN2, LIMA1, FAAP24, MANEAL, EBNA1BP2,
ORAI2, CRTAP, HAUS4, TTC23L, SLC8B1, TCOF1, CCNP, RRAS, MIRLET7D, TUBA1C, POLE4, PLEKHG2, HCG11, FUZ, PHB1, BANF1, MANBAL, PSMC3, IER2, SNORD125, RUSC1-AS1, DNAJC2, PSMA2, SLC25A43, DERA,
TGIF2-RAB5IF, ALG3, TAOK3, RAB5IF, RGS19, PRKAR2B, SYS1, SLC35F2, MRPS6, NDUFB3, ZFAT-AS1, TUBA4A, LRRFIP1, GMFG, FUNDC2, ALDH3B1, UQCR10, ENOX2, KIF20A, GNG12, TMEM164, MGC16275, CHAF1B, SLC12A5, CGN,
ABCC11, FAM131B, RHEB, CEP126, RRAGA, PPM1N, CAMKK1, VTI1B, PIGW, CLPB, USP27X-DT, CCDC24, TMEM151A, MAGI2, AMIGO2, ZNF300, CLMN, MRPL27, BZW2, ARHGEF19, LRTOMT, CFAP221, MIR3653, CLMB, PLTP,
INPP5F, DUSP5, SACK1D, DBI, RASA3, SLX1A, PRPS2, FSIP1, VDR, TPI1, SLX1A-SULT1A3, ATP1A3, BFSP1, ABR, DAPK1, ABCG2, USP2-AS1, ACOX2, TARBP1, ACAA2, LINC-PINT, ROMO1, ANAPC15, FXYD5, CTSC,
PSMB3, HMGA1, LY6E, NDUFB4, RASSF5, SLC2A9, KLHL3, AK2, GOLGA7B, KHDC1, CTSS, SNRPC, ACTA1, SKIC3, IFT57, DIPK2A, METRNL, VWA7, PEDS1-UBE2V1, EIF1AD, LSM3, SLC41A2, RASGRP3, LOC401052, GUCY2C,
PRELID1, CPLX1, SLC66A3, LTBP4, KLF10, CHRAC1, SGK3, INF2, UMPS, POP1, HECTD2, CINP, HK1, PTER, PXN-AS1, LOC100268168, C1orf53, LINC00667, FIGNL1, PDCL3, NSDHL, SLC61A1, ZNF605, SYDE2, RFC2,
SHKBP1, ATP5MC1, GEMIN6, KIFC3, UPP1, ANXA11, GCNT2, SYNPO, PPIL1, NFATC1, ELFN2, NUBP1, COTL1, WNK4, CHIC1, SNORA71C, MALSU1, MTUS1, EHHADH, DPP9-AS1, SLC25A44, RAB3D, NQO1, RTF2, FKBP1A,
MICOS10, NDUFB7, PPM1J, OPA3, MRPL11, HPCA, OSER1-DT, FRMD6-AS1, DND1, RAB5C, RPL41, FAM81A, LOC646021, KTN1-AS1, MMAB, ZSCAN5A, CD74, PRIM2, ARHGAP45, IQGAP2, CIMAP2, RAP1A, LOC100133286, STYK1, RPL38,
TFRC, ELOVL1, IPO9, LOC400590, RUNDC3A, BTBD19, RIOX1, CITED2, CCM2, SPAG16, CHMP4B, MET, CAP1, CBR1, KCNJ14, CAMK2N1, MAPKAP1, MEIS3, BLOC1S1-RDH5, PRDX1, GTF2H5, IKBKE-AS1, PBX4, LPIN1, CLTA,
LY75-CD302, AURKAIP1, CD302, HSD17B6, NAA38, ATG16L1, TOMM5, TOPBP1, NR2F1, RAPGEFL1, NHLRC4, NXPE3, RAB1B, GPR157, SNORD17, BATF3, CYB5B, IKBKE, SLC6A6, SLC25A5-AS1, COA3, OSMR, PCDH1, PYCR3, DSTN,
MRPS33, SNX12, SHMT1, FLNB-AS1, TBX21, B3GNT9, LINC00526, EPS8L1, LIPA, NDUFV3, MPHOSPH6, STING1, PDE8A, RPL26L1, CGAS, TRIP6, RAD18, MIR4721, TK1, IFT70A, ARPC2, CLN6, PARL, NOL10, PRPF6,
ADISSP, AOX1, ARPC1B, AHCY, BRIX1, IGF2BP3, C20orf96, P2RX5, NFS1, RAB36, TGFB1I1, PTGES3, LRP12, PLAC8, TBR1, LOC100507546, CETN2, WNT4, CARMIL1, G6PD, FDPS, KRT10-AS1, BRMS1, IL10RB, AP2S1,
FCHSD1, TUBG1, HCFC1R1, PRR13, CFAP58, SLC22A20P, CCNT2-AS1, AP5S1, HAGHL, LINC01176, ZDHHC13, PRDM10, SLC22A4, TAF5L, STK38, RELL2, CMAS, RIN1, NME2, NAT1, VPS25, TMEM54, TIPE1, DOK4, C12orf43,
APEX2, CISH, CORO2A, OLFM2, INTS6L, LINC01588, FBXL19-AS1, POU5F1, LOC100506325, PRKAR2A-AS1, PKM, SOWAHD
